mitotic spindle assembly checkpoint (GO:0007094)
Caenorhabditis elegans, WormEnrichr library GO Biological Process GeneRIF Predicted zscore

Set type: genes predicted for the term from their co-expression with genes already linked to it

Genes (200):
act-2, air-1, ani-1, ari-1.2, ari-1.4, asfl-1, aspm-1, attf-2, B0205.1, B0205.9, bath-41, bath-42, bmk-1, brc-1, brf-1, bub-3, C02B10.4, C08F8.3, C49F5.6, C50B6.3, capg-1, capg-2, ccep-97, cdc-25.1, cdc-5L,
cdk-1, cdl-1, ced-9, ceh-83, cfim-2, chk-1, citk-2, crn-1, ctf-4, ctnb-1, cyb-1, cyk-4, D1007.8, D2030.8, dnj-11, dnj-23, dnsn-1, dpl-1, drsh-1, dsb-2, dscc-1, dsh-2, dut-1, efl-1, emb-5,
ergo-1, erh-2, eri-1, eri-5, F10E9.3, F12F6.1, F13A7.14, F14H3.5, F33D11.10, F40F8.11, F41G3.6, F54D5.5, F56F11.4, fzy-1, gld-3, glh-3, gon-4, grp-1, hcf-1, hcp-4, hcp-6, hda-3, hel-1, him-1, him-17,
hira-1, hrpf-2, hsr-9, htp-2, htz-1, icp-1, ints-7, isw-1, jhdm-1, K02F6.7, K05C4.7, kle-2, knl-1, let-49, lex-1, lin-35, lin-53, lin-54, lin-65, lmn-1, mbtr-1, mcm-10, mcm-2, mcm-3, mcm-4,
mcm-5, mcm-6, mcm-7, meg-3, meg-4, mei-1, mes-4, mip-2, mis-12, mop-25.3, mre-11, mrg-1, mtr-4, nasp-2, ndc-80, npp-10, npp-15, npp-18, npp-19, npp-2, npp-23, npp-5, npp-8, orc-1, orc-4,
orc-5, pash-1, pcn-1, pig-1, plk-1, pola-1, pold-1, pold-2, pole-1, pri-1, prmt-9, prp-19, R144.10, rad-51, rae-1, ran-1, rba-1, rfc-3, rga-3, rif-1.1, rnh-2, rnr-1, rpa-1, rpa-2, rpb-3,
rsp-6, rtfo-1, sas-6, scc-1, set-1, set-21, set-24, sftb-1, sgo-1, ska-1, skp-1, smc-5, sna-2, snpc-4, spd-2, spd-5, spt-16, sun-1, sur-6, sut-6, swsn-2.2, swsn-6, swsn-7, syf-3, T07F8.4,
T19H12.2, tba-1, tba-2, tbb-1, tbg-1, tim-1, top-2, tost-1, trcs-2, tsp-12, ubq-1, ulp-2, unc-59, ung-1, vps-39, vrk-1, W04D2.4, wapl-1, wdr-5.1, wee-1.3, Y106G6H.6, Y14H12B.2, Y37E11AL.3, zen-4, zyg-12
